Organism: Homo sapiens
Source: Enrichr library Enrichr Users Contributed Lists 2020
Set type: gene lists contributed by users
Resource: https://maayanlab.cloud/Enrichr

Genes (42):
RSRC1, GRM5, DNAH14, ZPLD1, PEA15, SASH1, TM4SF19, PRDM16, ZNF354C, ARAP2, VPS16, CCDC27, ABCC8, RUNX1T1, MAML3, TOM1L2, ATG9B, MYBPC1, BTN2A1, SLC13A2, BTN2A2, LRRC15, MKI67, RAI14, MYO9B,
LHFPL1, ADAMTS20, OR52R1, ARHGAP6, POLR1E, THBS3, GRID2IP, IRF2BP2, MYH14, BTN2A3P, DNMBP, GUCA1B, USP33, KXD1, FHAD1, PSMD14, BSN

Gene set: fully filtered -db SNP reference
